Relations of Homo sapiens IPO7 in MSigDB transcription factor motif sets, through Pathway Commons

IPO7 has its expression controlled by E2F1; E2F4; ETS1; ETS2; ETV4; MAX; MYC; NR1H4; OR5I1; PAX3; RB1; SF1; SP1; TFDP1; TFDP2.